Organism: Rattus norvegicus
Source: miEAA, GO Annotations indirect mature

microRNAs (1):
- rno-miR-200a-3p

microRNA set: regulation of type B pancreatic cell development (GO:2000074)
